AAGAB
Homo sapiens, Enrichr library BioPlex 2017

Set type: proteins that physically interact with the named protein or belong to its complex
Resource: http://bioplex.hms.harvard.edu/

Genes (16):
AP1S3, GML, AP1G2, AP1G1, EDRF1, APBA2, AP2A1, FBXL14, AP2S1, AP1S2, STXBP3, ASAH1, STX4, AP2A2, CCDC32, AMPH
